G1/S transition of mitotic cell cycle
Dictyostelium discoideum, Gene Ontology annotations

The mitotic cell cycle transition by which a cell in G1 commits to S phase. The process begins with the build up of G1 cyclin-dependent kinase (G1 CDK), resulting in the activation of transcription of G1 cyclins. The process ends with the positive feedback of the G1 cyclins on the G1 CDK which commits the cell to S phase, in which DNA replication is initiated.

Identifier: GO:0000082
Parent terms: is a mitotic cell cycle phase transition; is a cell cycle G1/S phase transition
Aspect: biological process
Evidence codes: IBA biological aspect of ancestor; ISS sequence or structural similarity

Genes annotated directly (2):
- cdk8 (CDK family protein kinase): involved in, ISS
- culA (cullin A): acts upstream of or within, ISS PMID:11390363

Genes annotated directly: involved in, IBA (5):
ppp6C cycB cycD DDB_G0287381 cycA
